Organism: Homo sapiens
Source: miEAA, miRBase Seed family mature

microRNAs (1):
hsa-miR-12131

microRNA set: UUGGAGA
